GO term: extracellular region (part 1 of 2)
Species: Drosophila melanogaster
Database: Gene Ontology annotations
Description: The space external to the outermost structure of a cell. For cells without external protective or external encapsulating structures this refers to space outside of the plasma membrane. This term covers the host cell environment outside an intracellular parasite.
Identifier: GO:0005576
Synonyms: extracellular
Parent terms: is a cellular anatomical structure
Child terms with annotated genes: external encapsulating structure (337); female germline ring canal outer rim (2); female germline ring canal inner rim (5); synaptic cleft (7); extracellular organelle (16); perivitelline space (18); extracellular protein-containing complex (10)
Aspect: cellular component
Evidence codes: EXP inferred from experiment; HDA high-throughput direct assay; IBA biological aspect of ancestor; IC inferred by curator; IDA direct assay; IEA electronic annotation; IKR key residues; IMP mutant phenotype; ISM sequence model; ISS sequence or structural similarity; NAS non-traceable author statement; TAS traceable author statement

Genes annotated directly (704):
- dpr6: located in, ISM PMID:23827685
- Sfp33A3: located in, HDA PMID:18666829; HDA PMID:19411605
- CG11112 (uncharacterized protein): located in, ISM PMID:21672851
- CG31189: is active in, IBA | located in, ISS PMID:12435630
- Obp47b: located in, IEA; ISM PMID:21527792
- Dsk: located in, IC PMID:22885328; IEA
- Eig71Eg: located in, ISM PMID:8568884
- spi: located in, IDA PMID:11672524; IDA PMID:17304216; IDA PMID:7601354; IDA PMID:7651519
- CG15117: is active in, IBA | located in, HDA PMID:18666829; HDA PMID:19411605
- CG31496: located in, ISM PMID:22189604
- CG15641 (uncharacterized protein): located in, HDA PMID:18666829
- Cpr72Ec: is active in, IBA | located in, ISM PMID:16291998
- dyw: is active in, IBA | located in, ISS PMID:12435630
- Plod: located in, IDA PMID:20888931; IEA
- CG8483: is active in, IBA | located in, IEA; ISM PMID:15944079
- CG17472: located in, HDA PMID:18666829
- Sfp24Ba: located in, HDA PMID:18666829; HDA PMID:19411605
- spz3: is active in, IBA | located in, IDA PMID:31088910; IEA
- ImpL1: located in, ISM PMID:1292892
- Obp83g: is active in, IBA | located in, IEA; ISM PMID:21527792
- CG4815: is active in, IBA | located in, HDA PMID:18666829
- CG15201: located in, ISM PMID:18028914
- aspr: located in, TAS PMID:32490812
- Drsl5: located in, IEA; ISM PMID:16157672; ISS PMID:16157672
- CG31286: is active in, IBA | located in, IEA; ISM PMID:15944079
- amn: located in, IDA PMID:11114336; IEA
- Sfp24Bc: located in, HDA PMID:19411605
- PPO1: located in, HDA PMID:15466469; IEA
- scpr-B: is active in, IBA | located in, IEA; ISM PMID:15944079
- Jhbp15 (Juvenile hormone binding protein 15): is active in, IBA | located in, ISS PMID:12435630
- Np: located in, IDA PMID:30601807
- Gpa2: is active in, IC PMID:15890769; IBA
- Ilp2: is active in, IDA PMID:25275323 | located in, NAS PMID:11250149; IDA PMID:25882208; IDA PMID:27058248; TAS; 1 more
- AttA (Attacin-A): is active in, IDA PMID:39719708 | located in, IDA PMID:16291998; IDA PMID:16510152; IEA
- fon: located in, HDA PMID:15466469
- ETH: located in, IC PMID:10601653; IDA PMID:16441518; ISM
- SIFa: located in, IC PMID:16378592; IEA
- Sgs4: is active in, IDA PMID:825230 | located in, IEA
- CG34033: located in, HDA PMID:18666829; HDA PMID:19411605
- Fbp1: located in, IDA PMID:38851190; IEA
- Eig71Ec: located in, ISM PMID:8568884
- Ilp5: located in, IDA PMID:20974844; TAS; IEA
- Vago: located in, EXP PMID:32878003; IEA; ISM PMID:18028914
- Spn42Da: is active in, IBA | located in, IDA PMID:16989645; IEA
- Ccp84Ad: is active in, IBA | located in, HDA PMID:18666829
- Pburs: is active in, IBA | located in, IDA PMID:15703293; IEA
- CtsK1: is active in, IDA PMID:29452635; IBA
- spz4 (spatzle 4): is active in, IBA | located in, IDA PMID:31088910; IEA
- CG11854 (uncharacterized protein): is active in, IBA | located in, ISS PMID:12435630
- Yp1 (Yolk protein 1): is active in, IBA | located in, TAS PMID:3922974; IEA
- CG31419: located in, HDA PMID:18666829
- Drsl4: located in, IEA; ISM PMID:16157672; ISS PMID:16157672
- CG30486: is active in, IBA | located in, HDA PMID:18666829; IEA; ISM PMID:15944079
- clos (closca): located in, IDA PMID:20457146
- Sfp33A4: located in, HDA PMID:19411605
- TotA (Turandot A): located in, IDA PMID:11369236; IDA PMID:11409894; IDA PMID:12967563; IEA
- Drsl1: located in, IEA; ISM PMID:16157672; ISS PMID:16157672
- Npc2g: located in, HDA PMID:15466469; IEA
- Vml: located in, EXP PMID:19540119; IEA
- Diedel3: located in, ISS PMID:22442689
- PPO3: located in, IDA PMID:12834045; IEA
- NUCB1 (Nucleobindin 1): located in, HDA PMID:18666829
- Hml (Hemolectin): located in, IDA PMID:11563973; IEA
- Eig71Ek: located in, ISM PMID:8568884
- Obp83ef: is active in, IBA | located in, IEA; ISM PMID:21527792
- Ag5r2: is active in, IBA | located in, IEA; ISM PMID:15944079; ISM PMID:9831665
- Sems: located in, HDA PMID:18666829; EXP PMID:22253601; IEA
- fat-spondin: located in, HDA PMID:15466469
- Obp28a (Odorant-binding protein 28a): is active in, IBA | located in, IEA; ISM PMID:21527792
- PGRP-SB2: is active in, IBA | located in, IDA PMID:11106397; IEA
- CheA84a: located in, ISM PMID:11904775
- CG11664: is active in, IBA | located in, IEA; ISM PMID:15944345
- Nplp1: located in, NAS PMID:12171930; IC PMID:21893139; IEA
- PGRP-SD: is active in, IBA | located in, IDA PMID:11106397; IDA PMID:27851910; IEA
- Acp76A: is active in, IBA | located in, HDA PMID:18666829; HDA PMID:19411605; IDA PMID:7711750; IEA; 1 more
- Drsl2: located in, IEA; ISM PMID:16157672; ISS PMID:16157672
- sNPF: located in, IDA PMID:12171930; IDA PMID:16330127; IDA PMID:16441518; IDA PMID:21214272; 1 more
- CheB42a: located in, IDA PMID:18952610; IDA PMID:20195381; ISM PMID:11904775
- ths (thisbe): is active in, IBA | located in, IDA PMID:20687959
- CG13532: located in, ISM PMID:14623821
- lectin-29Ca: located in, HDA PMID:18666829; HDA PMID:19411605
- CCHa2: is active in, IBA | located in, IDA PMID:21110953; IDA PMID:21214272; IEA; ISM PMID:21110953
- Sdr: located in, IDA PMID:23307869; IEA
- upd3: located in, IDA PMID:21262354; IDA PMID:23110761; TAS; ISM PMID:23707937
- CG31515: is active in, IBA | located in, HDA PMID:18666829; IEA
- Tep1 (Thioester-containing protein 1): located in, IEA; ISS
- CG40160: is active in, IBA | located in, HDA PMID:15466469; IEA
- GNBP1: is active in, IBA | located in, IDA PMID:10827089; IDA PMID:14684822; IEA
- Vm26Ab: located in, EXP PMID:18514182; IEA
- CG9822: is active in, IBA | located in, IEA; ISM PMID:15944079
- Pal2: is active in, IBA | located in, IDA PMID:15198673; IEA
- Jhbp1: is active in, IBA | located in, ISS PMID:12435630
- CG13965: located in, HDA PMID:18666829; ISM PMID:21672851
- PGRP-LE (Peptidoglycan recognition protein LE): is active in, IBA | located in, IDA PMID:15538387; IEA
- Gpxl: located in, HDA PMID:18666829
- Manf: is active in, IBA | located in, IDA PMID:19164766; IDA PMID:24019940; IEA
- Calr: located in, IDA PMID:16670001
- CG8072: is active in, IBA | located in, IEA; ISM PMID:15944079
- Obp56b: is active in, IBA | located in, IEA; ISM PMID:21527792
- Lcp65Ab1 (Lcp65Ab1): located in, NAS PMID:9654737
- scaf: is active in, IBA | located in, EXP PMID:15342518; IDA PMID:20379222; IDA PMID:20530545; IEA
- CheA75a: located in, ISM PMID:11904775
- RYa: located in, IC PMID:21704020; IEA
- Jhbp4 (Juvenile hormone binding protein 4): is active in, IBA | located in, ISS PMID:12435630
- CG30395: located in, HDA PMID:18666829
- Sgs7: is active in, IDA PMID:825230
- CG5162: is active in, IBA | located in, HDA PMID:18666829; IEA
- Ndg: located in, EXP PMID:30260959; IEA
- Sfp23F: located in, HDA PMID:18666829
- CheB74a: located in, ISM PMID:11904775; ISS PMID:18952610
- IBIN: is active in, ISM PMID:33907186; ISM PMID:41514329 | located in, IDA PMID:41564131
- Yp3 (Yolk protein 3): is active in, IBA | located in, IMP PMID:1909425; IEA
- CG10587: located in, HDA PMID:18666829
- Yp2: is active in, IBA | located in, TAS PMID:3922974; IEA
- Obp93a: located in, IEA; ISM PMID:21527792
- BomS3 (Bomanin Short 3): is active in, IDA PMID:9736738 | located in, EXP PMID:29920489; IEA
- CG15515: located in, IDA PMID:41045928
- CG11977: is active in, IBA | located in, IEA; ISM PMID:15944079
- Obp50a: located in, IEA; ISM PMID:21527792
- NPF (neuropeptide F): located in, IDA PMID:10499420; IEA
- CG42564: is active in, IBA | located in, HDA PMID:19411605; IEA; ISM PMID:15944079; ISM PMID:15944345
- Semp1: is active in, IBA | located in, EXP PMID:15979005; EXP PMID:17116868; HDA PMID:18666829; IEA; 1 more
- scpr-A (SCP-containing protein A): is active in, IBA | located in, HDA PMID:18666829; IEA; ISM PMID:15944079
- CG9331: located in, HDA PMID:15466469
- CtsK2: is active in, IBA | located in, IDA PMID:16670001; HDA PMID:18666829; HDA PMID:19411605; ISM PMID:11404480; 1 more
- lectin-46Ca (lectin-46Ca): located in, HDA PMID:18666829; HDA PMID:19411605; ISM PMID:15944345
- Ms: located in, IDA PMID:16441518; IEA; ISM
- Obp50c: located in, IEA; ISM PMID:21527792
- OdsH: located in, HDA PMID:18666829
- sona: located in, IDA PMID:27535473; IDA PMID:31332194
- Spn43Ab (Serpin 43Ab): is active in, IBA | located in, IEA; ISM PMID:19849829
- CG31872: located in, IDA PMID:16670001; HDA PMID:18666829; HDA PMID:19411605; ISM PMID:15944345
- CG15202: located in, IEA; ISM PMID:18028914
- Obp22a: located in, HDA PMID:18666829; HDA PMID:19411605; ISM PMID:21527792
- CG11313: is active in, IBA | located in, HDA PMID:15466469; IEA
- PGRP-LB: is active in, IBA | located in, IDA PMID:12032070; IEA
- Gp93: located in, IDA PMID:16670001
- Spn88Eb: is active in, IBA | located in, IEA; ISM PMID:19849829
- DptB: located in, IDA PMID:16291998; IDA PMID:16510152
- polyph: located in, HDA PMID:18666829
- AstC: located in, IDA PMID:21214272; IEA
- CG5267: located in, HDA PMID:18666829
- CecC: is active in, IBA | located in, IDA PMID:16291998; IDA PMID:16510152; IDA PMID:1740152; IEA
- Crz: located in, IDA PMID:12171930; IDA PMID:16441518; IEA
- Mtk (Metchnikowin): is active in, IDA PMID:9736738 | located in, IEA
- FMRFa: located in, IC PMID:12218185; IDA PMID:16441518; IEA; ISM
- CG32833: located in, HDA PMID:18666829
- GCS2alpha: located in, HDA PMID:15466469
- CG33462: is active in, IBA | located in, ISM
- Akh: located in, IDA PMID:16441518; IEA
- Obp57a: located in, ISM PMID:21527792
- Adgf-C: is active in, IBA | located in, IEA; ISM PMID:11904370
- CCAP: located in, IDA PMID:15898062; IEA
- Adgf-D: is active in, IBA | located in, IDA PMID:11904370; IEA
- twit: located in, EXP PMID:22467519; IEA
- Mco3: located in, IDA PMID:29684424
- CG42823: located in, ISM PMID:21672851
- Acp53C14b: located in, HDA PMID:18666829; HDA PMID:19411605
- bnl: is active in, IBA | located in, IDA PMID:30328809; ISS PMID:8978613
- CG9400: is active in, IBA | located in, IEA; ISM PMID:15944079
- Dso2: is active in, IDA PMID:9736738 | located in, EXP PMID:14645501; IDA PMID:32038657; IEA
- Spn77Bb: is active in, IBA | located in, HDA PMID:18666829; IEA
- tsg: is active in, IBA | located in, IDA PMID:15936330; IDA PMID:9232597; IEA
- tnc: is active in, IDA PMID:22876194; IBA | located in, IEA
- Idgf4 (Imaginal disc growth factor 4): is active in, IBA | located in, HDA PMID:15466469; NAS PMID:9847235; IEA
- Gip: located in, HDA PMID:15466469
- CG31207: is active in, IBA | located in, ISS PMID:12435630
- Sfp51E: located in, HDA PMID:18666829
- CG18135: located in, HDA PMID:18666829
- NimB4: located in, ISM PMID:17363253
- Tsf1 (Transferrin 1): is active in, IBA | located in, HDA PMID:15466469; IEA
- y: is active in, IBA | located in, IDA PMID:11934851; IDA PMID:1465112; IEA
- IM18: is active in, IDA PMID:40925565; IDA PMID:9736738 | located in, IEA
- Obp47a: is active in, IBA | located in, IEA; ISM PMID:21527792
- Lip1: located in, NAS PMID:9566193; IEA
- Eig71Eb: located in, ISM PMID:8568884
- Pdf: located in, IDA PMID:16242407; IDA PMID:21214272; IEA
- BaraA1: is active in, IDA PMID:34432851; IDA PMID:9736738 | located in, EXP PMID:16510152; IEA; ISM PMID:35714143
- Obp56i: is active in, IBA | located in, HDA PMID:18666829; ISM PMID:21527792
- ATP6AP2: located in, EXP PMID:23292348; IEA
- antr: is active in, IBA | located in, HDA PMID:18666829; IEA; ISM PMID:15944079
- AttC: is active in, IDA PMID:9736738 | located in, EXP PMID:14744858; IDA PMID:16291998; IDA PMID:16510152; IEA
- Eig71Ee: located in, IDA PMID:15544943; IC PMID:8253272; ISM PMID:8568884
- Sfp26Ac: located in, HDA PMID:18666829; HDA PMID:19411605
- Krn: located in, IDA PMID:12169631
- CG17974: is active in, IBA | located in, IEA; ISM PMID:15944079
- Anp: located in, HDA PMID:18666829; IDA PMID:1899226; IEA
- Fst (Frost): located in, ISM PMID:11404024
- Cndp2: located in, HDA PMID:15466469
- Wnt5: is active in, IBA | located in, IDA PMID:12660735; IEA; ISS
- lush: is active in, IBA | located in, IDA PMID:11238251; IDA PMID:9755202; IEA
- CG8093: is active in, IDA PMID:38782979 | located in, ISM PMID:15944345
- GNBP2: is active in, IBA | located in, ISS; IEA
- CG32313 (uncharacterized protein): is active in, IBA | located in, IEA; ISM PMID:15944079
- Lcp9: located in, NAS PMID:9654737
- Cals: located in, ISS PMID:11161476
- CheB42b: located in, ISM PMID:11904775; ISS PMID:18952610
- isoQC: located in, IDA PMID:17722885; IEA
- Sema2a: located in, IEA; ISS PMID:8269517
- CheA86a: located in, ISM PMID:11904775
- Obp56h: is active in, IBA | located in, ISS; IEA; ISM PMID:21527792
- LManII: located in, HDA PMID:15466469
- CG17097: located in, HDA PMID:18666829; HDA PMID:19411605; ISM PMID:15944345
- regucalcin (regucalcin): located in, HDA PMID:15466469; HDA PMID:18666829; HDA PMID:19411605
- Obp99b: is active in, IBA | located in, ISS; IEA; ISM PMID:21527792
- Sfp87B: located in, HDA PMID:18666829
- wg: is active in, IBA | located in, IDA PMID:11092814; EXP PMID:15166250; IDA PMID:16163385; IDA PMID:16291792; 13 more
- CG18628: located in, HDA PMID:18666829
- TotC: located in, IDA PMID:11409894; IEA; ISM PMID:11409894; ISS PMID:11409894
- Obp50b (Odorant-binding protein 50b): located in, IEA; ISM PMID:21527792
- Lsp1alpha: located in, IDA PMID:38851190; IEA
- Obp44a: is active in, IBA | located in, HDA PMID:15466469; IEA; ISM PMID:21527792
- Mip: located in, IDA PMID:21214272; IEA; ISM
- Tep2: located in, IDA PMID:28874153; IDA PMID:41564131; IEA
- Dh44: located in, IC PMID:19749107; IEA
- SiaT: located in, IDA PMID:14612445
- Npc2e: located in, IDA PMID:22580186
- CheA7a: located in, ISM PMID:11904775
- S-Lap7: located in, HDA PMID:18666829
- gvl: located in, IEA; ISM PMID:18028914
- Obp56f: is active in, IBA | located in, HDA PMID:18666829; HDA PMID:19411605; ISM PMID:21527792
- Def: is active in, IBA | located in, IDA PMID:16291998; IDA PMID:16510152; IEA
- Spn27A (Serpin 27A): is active in, IBA | located in, IDA PMID:12408809; EXP PMID:12456640; EXP PMID:14667416; TAS; 1 more
- CG10918: located in, ISM PMID:16291998
- Nep2: located in, IDA PMID:15554877; EXP PMID:17157960; IEA
- Acer: is active in, IBA | located in, IDA PMID:21270318; IDA PMID:9839949; IEA
- Ilp7: located in, TAS; IEA; ISS PMID:11250149
- CG3868: located in, ISM PMID:16291998
- Eig71Ed: located in, ISM PMID:8568884
- fest: located in, HDA PMID:18666829
- Gpb5: is active in, IBA | located in, IC PMID:15890769; IEA
- gbb: is active in, IDA PMID:15936330; IDA PMID:24046358; IDA PMID:28924042; IDA PMID:37054707; 2 more | located in, EXP PMID:1601181; IEA
- Swim: is active in, IBA | located in, IDA PMID:22203956
- Appl (beta amyloid protein precursor-like): located in, IDA PMID:2125311
- Jhbp11 (Juvenile hormone binding protein 11): is active in, IBA | located in, ISS PMID:12435630
- Sulf1: is active in, IBA | located in, IDA PMID:21305649
- svr: is active in, IBA | located in, HDA PMID:15466469; EXP PMID:16676361; IEA
- Sfp96F: located in, HDA PMID:19411605
- Acp62F (Accessory gland protein 62F): located in, IDA PMID:11805057; HDA PMID:18666829; HDA PMID:19411605; IEA
- Sfp53D: located in, HDA PMID:18666829; HDA PMID:19411605
- cathD (cathepsin D): located in, HDA PMID:15466469
- CG34435: located in, HDA PMID:18666829
- Eig71Eh: located in, ISM PMID:8568884
- CG8586: is active in, IBA | located in, HDA PMID:15466469; IEA
- CG13309: located in, IEA; ISM PMID:15944345
- CG5177: located in, HDA PMID:15466469
- Nepl13: located in, HDA PMID:15466469
- psd: located in, EXP PMID:18514182; IEA
- mAcon2: located in, HDA PMID:19411605
- Ilp3: located in, IDA PMID:25882208; TAS; IEA; ISS PMID:11250149
- CheB93b: located in, ISM PMID:11904775; ISS PMID:18952610
- grass (Gram-positive Specific Serine protease): is active in, IBA | located in, HDA PMID:15466469; IC PMID:16631589; IEA
- TotB (Turandot B): located in, IDA PMID:11409894; IEA; ISM PMID:11409894; ISS PMID:11409894
- Dro: is active in, IDA PMID:9736738 | located in, EXP PMID:35730150; IDA PMID:8325867; IEA
- TotM: located in, IDA PMID:11409894; IEA; ISM PMID:11409894; ISS PMID:11409894
- Jhbp12: is active in, IBA | located in, ISS PMID:12435630
- retinin: located in, IDA PMID:18828839; IEA
- Obp19c: is active in, IBA | located in, IEA; ISM PMID:21527792
- Obp57c: is active in, IBA | located in, ISM PMID:21527792
- Met75Cb: located in, HDA PMID:18666829
- Cht9: is active in, IBA | located in, IDA PMID:18342251
- Cys: located in, HDA PMID:18666829
- CheB53a: located in, ISM PMID:11904775; ISS PMID:18952610
- miple2: is active in, IBA | located in, IDA PMID:16220264; IEA
- Spn53F: is active in, IBA | located in, IEA; ISM PMID:15944345
- trk: located in, IDA PMID:28087630; IEA
- BG642163: located in, HDA PMID:19411605; ISM PMID:15944345
- Sgs5: is active in, IDA PMID:825230
- cv-d: located in, IDA PMID:22573617; IDA PMID:22844248
- yellow-f (yellow-f): is active in, IBA | located in, IDA PMID:12164780; IEA
- CG5390: is active in, IBA | located in, HDA PMID:15466469; IEA
- Nplp2: located in, NAS PMID:12171930; IDA PMID:16291998; IDA PMID:16510152; IEA
- Wnt10 (Wnt oncogene analog 10): is active in, IBA | located in, IEA; ISS
- js: located in, IDA PMID:35595239; IEA
- fog: is active in, IDA PMID:35876688 | located in, IDA PMID:24222713
- CCHa1: is active in, IBA | located in, IDA PMID:21110953; IDA PMID:21214272; IEA; ISM PMID:21110953
- intr: located in, ISM
- SPARC: located in, IDA PMID:20951347; IEA
- Obp56e: is active in, IBA | located in, HDA PMID:18666829; HDA PMID:19411605; IEA; ISM PMID:21527792
- Prx4: located in, IDA PMID:11677042; IDA PMID:23271054
- PPO2: located in, IDA PMID:12834045; HDA PMID:15466469; IDA PMID:19141111; IDA PMID:30974174; 1 more
- Spn75F: is active in, IBA | located in, HDA PMID:18666829; HDA PMID:19411605; IEA; ISM PMID:15944345
- jeb: located in, TAS PMID:11839291; IDA PMID:22949158
- sphinx2: is active in, IBA | located in, IC PMID:16631589; IEA
- CheB42c: located in, ISM PMID:11904775; ISS PMID:18952610
- CheB93a: located in, ISM PMID:11904775; ISS PMID:18952610
- Acp53Ea: located in, HDA PMID:18666829; HDA PMID:19411605; IEA; ISM PMID:15944345
- CG14258: is active in, IBA | located in, ISS PMID:12435630
- BomS2: is active in, IDA PMID:9736738 | located in, NAS PMID:12171930; EXP PMID:29920489; IEA
- Hexo2: is active in, IBA | located in, HDA PMID:18666829
- CG6071: is active in, IBA | located in, HDA PMID:18666829
- Pdi: located in, IDA PMID:16670001
- Idgf1: is active in, IBA | located in, NAS PMID:9847235; IEA
- Drs: is active in, IDA PMID:9736738 | located in, IDA PMID:7806546; IEA
- Sfp35C: located in, HDA PMID:18666829; HDA PMID:19411605
- Fer2LCH: located in, HDA PMID:15466469; EXP PMID:26192321; IEA
- Drsl3: located in, IEA; ISM PMID:16157672; ISS PMID:16157672
- CheB38c: located in, ISM PMID:11904775; ISS PMID:18952610
- Sfp65A: located in, HDA PMID:18666829; HDA PMID:19411605
- Ance: is active in, IBA | located in, IDA PMID:12431741; IDA PMID:17921161; IDA PMID:7775412; IDA PMID:9839949; 1 more
- Lk: located in, IEA; ISM
- tok: is active in, IBA | located in, EXP PMID:12537569; EXP PMID:15872004; IDA PMID:17119021; IEA
- Obp18a: located in, ISM PMID:21527792
- Sfp24F: located in, HDA PMID:18666829; HDA PMID:19411605
- Sfp78E: located in, HDA PMID:19411605
- Obp19a: is active in, IBA | located in, ISS; IEA; ISM PMID:21527792
- TotF: located in, IDA PMID:11409894; IEA; ISS PMID:11409894
- Wnt2: is active in, IBA | located in, IEA; ISS
- Spn43Aa: is active in, IBA | located in, IEA; ISM PMID:19849829
- nec: is active in, IBA | located in, IDA PMID:10489372; IDA PMID:16360948; IEA
- aos: located in, IDA PMID:7651519; IEA
- CDase: located in, IDA PMID:12153720; IEA
- CheA56a: located in, ISM PMID:11904775
- Nplp4: located in, NAS PMID:12171930; IEA
- CheB53b: located in, ISM PMID:11904775; ISS PMID:18952610
- spz: is active in, IBA | located in, IDA PMID:12421704; IDA PMID:19934223; IDA PMID:24492611; IDA PMID:31088910; 4 more
- CG6628 (uncharacterized protein): is active in, IBA | located in, IEA; ISM PMID:15944079
- Acp26Ab: located in, HDA PMID:18666829; HDA PMID:19411605; IEA; ISM PMID:11404480; 1 more
- CG5402: located in, HDA PMID:18666829
- Spn38F: is active in, IBA | located in, IDA PMID:16670001; HDA PMID:18666829; HDA PMID:19411605; IEA; 1 more
- Ggt-1: located in, IDA PMID:16670001; HDA PMID:18666829
- Obp99d: is active in, IBA | located in, ISM PMID:21527792
- Sfp77F: located in, HDA PMID:18666829; HDA PMID:19411605
- Jhbp14: is active in, IBA | located in, ISS PMID:12435630
- CG34460: located in, IEA; ISM PMID:18028914
- CG45045 (uncharacterized protein): is active in, ISM PMID:41514329 | located in, IDA PMID:41564131
- Mtkl: located in, IDA PMID:32396065
- scpr-C: is active in, IBA | located in, IEA; ISM PMID:15944079
- CecA1: is active in, IBA | located in, IDA PMID:16291998; IDA PMID:16510152; IDA PMID:2390977; IEA
- hh: is active in, IBA | located in, IDA PMID:11486055; IDA PMID:12372301; IDA PMID:17484784; IDA PMID:18219274; 4 more
- Sp7: is active in, IBA | located in, HDA PMID:15466469; EXP PMID:24260243; IEA
- aqrs (aquarius): located in, HDA PMID:18666829
- Lectin-galC1: located in, IDA PMID:16475980; ISM PMID:16475980
- CG15199: located in, IEA; ISM PMID:18028914
- Hsc70-3: located in, IDA PMID:16670001
- lectin-37Db: located in, IDA PMID:16475980; IEA; ISM PMID:16475980
- CG15818: located in, IEA; ISM PMID:11960993
- Eig71Ei: located in, ISM PMID:8568884
- NimB1: located in, ISM PMID:17363253
- CG7079: is active in, IBA | located in, ISS PMID:12435630
- TotX: located in, IDA PMID:11409894; IEA; ISM PMID:11409894; ISS PMID:11409894
- lectin-37Da: located in, IDA PMID:16475980; IEA; ISM PMID:16475980
- Acp95EF (Accessory gland protein 95EF): located in, HDA PMID:18666829; IEA; ISM PMID:15944345
- Kal1: located in, IDA PMID:17034626; IEA
- Obp99c: is active in, IBA | located in, IEA; ISM PMID:21527792
- Acp24A4: located in, HDA PMID:18666829
- Diedel2: located in, ISS PMID:22442689
- Mmp2: is active in, IBA | located in, IDA PMID:28300207
- mav (maverick): is active in, IBA | located in, IDA PMID:30157422; IEA
- CG34227: located in, IDA PMID:16291998
- beat-Ia: located in, ISS PMID:8978609
- lectin-24A: located in, IEA; ISM PMID:11960993
- CheB98a: located in, ISM PMID:11904775; ISS PMID:18952610
- TotE: located in, IDA PMID:11409894; IEA; ISM PMID:11409894; ISS PMID:11409894
- Proc: located in, ISM PMID:14750150
- CG10862: located in, HDA PMID:18666829
- spz6: is active in, IBA | located in, IDA PMID:31088910
- serp: located in, IDA PMID:16431370; IDA PMID:25336738; IEA
- CG32679: is active in, IBA | located in, IEA; ISM PMID:15944079
- CG30172: located in, ISM PMID:21527792
- Or82a: located in, HDA PMID:18666829
- CG15358: located in, IEA; ISM PMID:11960993
- wntD: is active in, IBA | located in, IDA PMID:18430724; IEA
- Idgf3: is active in, IBA | located in, HDA PMID:15466469; NAS PMID:9847235; IEA
- CG2839: located in, ISM PMID:11960993
- NimB2: located in, ISM PMID:17363253
- EbpIII: located in, IDA PMID:12899697; NAS PMID:7619487; IEA; ISM PMID:21527792
- Sfp38D: located in, HDA PMID:19411605
- Burs: is active in, IBA | located in, IDA PMID:15242619; IEA
- CG2444: located in, IEA; ISM PMID:18028914
- Cpr51A: is active in, IBA | located in, HDA PMID:18666829; HDA PMID:19411605
- Jhbp6: is active in, IBA | located in, ISS PMID:12435630
- CG11608: located in, HDA PMID:18666829
- spirit: is active in, IBA | located in, IC PMID:16631589; IEA
- Obp56d: is active in, IBA | located in, ISS; IEA; ISM PMID:21527792
- nord: is active in, IDA PMID:35037619; IDA PMID:35609633 | located in, IEA
- CG17271 (uncharacterized protein): located in, ISM PMID:21672851
- CG31680: located in, HDA PMID:18666829; HDA PMID:19411605
- CG17919: located in, HDA PMID:18666829
- Phm: is active in, IBA | located in, HDA PMID:18666829; IEA
- Spn28F: is active in, IBA | located in, HDA PMID:18666829; HDA PMID:19411605; IEA; ISM PMID:11404480; 1 more
- Capa: located in, IDA PMID:11959669; IDA PMID:16441518; IEA; ISM
- Acp53C14c: located in, HDA PMID:18666829
- CG17633: is active in, IBA | located in, ISS; IEA
- Jhbp13: is active in, IBA | located in, ISS PMID:12435630
- Acp32CD: located in, TAS PMID:9474779; IEA; ISM PMID:11404480; ISM PMID:15944345
- Glt: located in, IDA PMID:30974174; IEA
- Sfp70A4: located in, HDA PMID:18666829; HDA PMID:19411605
- BomS1: is active in, IDA PMID:9736738 | located in, EXP PMID:29920489; IEA
- Gbp2: located in, HDA PMID:15466469
- Gbp1: located in, IC PMID:22355724
- Ilp8: located in, IDA PMID:22556250; IDA PMID:22556251; ISS
- Tep3: located in, IEA; ISS
- BG642312: located in, HDA PMID:19411605; ISM PMID:15944345
- Spn42Dd: is active in, IBA | located in, HDA PMID:18666829; IEA
- bou: located in, IDA PMID:19502482; IDA PMID:28977027; IEA
- Pvf3: located in, IDA PMID:15056618
- Ilp6: located in, TAS; IEA; ISS PMID:11250149
- Jhbp2: is active in, IBA | located in, ISS PMID:12435630
- apolpp (apolipophorin): is active in, IDA PMID:25275323 | located in, IDA PMID:22844248; NAS PMID:8702812; IEA
- sphinx1: is active in, IBA | located in, IC PMID:16631589
- CG6426: located in, HDA PMID:18666829
- Obp83cd: is active in, IBA | located in, IEA; ISM PMID:21527792
- CG15225: located in, ISM PMID:16291998
- Kaz1-ORFB (Kaz1-ORFB): located in, IDA PMID:10542076
- snk (snake): is active in, IBA | located in, TAS; IEA
- CG14259: is active in, IBA | located in, ISS PMID:12435630
- PPYR1: located in, HDA PMID:18666829
- Eig71Ea: located in, ISM PMID:8568884
- CNMa: located in, IC PMID:24796791
- BomBc3: located in, ISM PMID:16291998
- Spn42De: is active in, IBA | located in, IEA; ISM PMID:19849829
